Organism: Xenopus tropicalis
Source: Gene Ontology annotations
Aspect: molecular function
Evidence codes: IBA biological aspect of ancestor; IEA electronic annotation

Genes annotated directly (1):
- b4galt7: enables, IEA; IBA

GO term: xylosylprotein 4-beta-galactosyltransferase activity
Catalysis of the reaction: UDP-galactose + O-beta-D-xylosylprotein = UDP + 4-beta-D-galactosyl-O-beta-D-xylosylprotein.
Identifier: GO:0046525
Synonyms: UDP-galactose:xylose galactosyltransferase activity
Parent terms: is a UDP-galactosyltransferase activity; is a catalytic activity, acting on a glycoprotein
